Disease: peroxisome biogenesis disorder 2B
Species: Caenorhabditis elegans
Database: Alliance of Genome Resources disease annotations
Description: A peroxisomal biogenesis disorder that has material basis in homozygous mutation in the PEX5 gene on chromosome 12p13.3.
Identifier: DOID:0080622
Synonyms: PBD2B
Parent terms: is a autosomal recessive disease; is a peroxisomal biogenesis disorder; is a adrenoleukodystrophy
Evidence codes: IEA electronic annotation

Associated genes (1):
- prx-5 (TPR_REGION domain-containing protein): implicated via orthology, IEA based on PEX5 (Hsa)
